# GLMN

Organism: Homo sapiens
Source: miEAA, NPInter mature

microRNAs (12):
- hsa-miR-522-3p
- hsa-miR-4328
- hsa-miR-651-5p
- hsa-miR-126-3p
- hsa-miR-203a-3p
- hsa-miR-1258
- hsa-miR-224-3p
- hsa-miR-374a-3p
- hsa-miR-625-3p
- hsa-miR-32-3p
- hsa-miR-1244
- hsa-miR-548u
